collagen trimer
Xenopus laevis, Gene Ontology annotations

A protein complex consisting of three collagen chains assembled into a left-handed triple helix. These trimers typically assemble into higher order structures.

Identifier: GO:0005581
Parent terms: is a protein-containing complex
Aspect: cellular component
Evidence codes: IEA electronic annotation

Genes annotated directly: part of, IEA (7):
col4a1.L, col4a2.L, col4a2.S, col4a5.L, col4a5.S, col4a6.L, col4a6.S
